GO term: binding of sperm to zona pellucida
Species: Drosophila melanogaster
Database: Gene Ontology annotations
Description: The process in which the sperm binds to the zona pellucida glycoprotein layer of the egg. The process begins with the attachment of the sperm plasma membrane to the zona pellucida and includes attachment of the acrosome inner membrane to the zona pellucida after the acrosomal reaction takes place.
Identifier: GO:0007339
Parent terms: is a sperm-egg recognition
Aspect: biological process
Evidence codes: IDA direct assay

Genes annotated directly (1):
- Fuca (alpha-L-fucosidase): involved in, IDA PMID:26101846
